CTCF_lung_hg19_1 (part 2 of 3)
Homo sapiens, Harmonizome dataset ENCODE Transcription Factor Binding Site Profiles

Set type: transcription factor binding site profile
Association: gene-transcription factor binding site profile associations by binding of transcription factor near transcription start site of gene in cell line
Measurement: transcription factor DNA-binding by ChIP-seq

Genes, continued:
PRKCD, ATL1, ROMO1, CSRP1, PTPN18, ADGRL1, CCDC144A, CAB39, PIK3IP1, KBTBD8, GOT2, RBM41, NHSL1-AS1, ELMO1, ZFAND6, ARRDC1, TBX6, DDTL, SIKE1, BTRC, ARL6IP4, ELP4, FRS3, UCP1, PRECSIT,
CDC20B, PSD3, LRRC3, NOL11, SNORD101, ALG10, EPHX1, ADRA1D, NSG2, RNF149, SMCR8, EIF3G, PSIP1, API5, ALDH1A2, TTYH2, PIMREG, RPS6KB2, CDKN2AIP, LRP12, MARCHF7, TSR3, AFDN-DT, PRKCSH, ALG3,
NDFIP1, TBX1, AP1S3, MIR770, UCKL1, RLN1, CHAC2, CRIP1, ZNF791, PRSS56, TLL2, SNORD126, SNORD116-11, SLAIN2, GPATCH11, HGFAC, NMB, YAP1, MN1, ATM, ABHD17A, SIRT1, CHCHD1, TERF1, KHK,
DIP2A, PSMB3, HP, RAVER1, DYNLT2B, SAPCD2, ZAR1L, USP48, POP1, TMED9, LOC100505658, MIR4674, IGF2BP2, RNF123, WDR4, EML3, ISOC1, SOCS1, CNDP2, NUP155, ANXA11, RPS10-NUDT3, GTPBP10, BUB1B, SMG1,
B4GALT1, LOC440896, GLCE, RGMB, TRIP10, ZNF74, FAM47E-STBD1, LOC100131347, WDR18, MIR3130-1, CCDC86, LTN1, DNAAF3, LOC389765, GREB1L, VPS18, CST4, ETV3, RMRP, ZNF746, RET, CDK2AP2, PRPF38A, WFDC3, CHD9,
MIR145, WWOX, GPR152, ARHGAP17, TIMM10B, CHCT1, TBX10, ZFTA, FBXL14, CEACAM6, ARSK, CHADL, NONO, PNPLA4, H3-3B, MAPK7, DEPTOR, FAM66E, EPS8, NUDT3, DDX47, ZNF211, POLR2J2, SMIM8, USP5,
DMRTA1, OR4F16, DCUN1D2, SEC24B-AS1, ACTR1B, FAM215A, ZSCAN30, UBE2A, MTREX, CADPS, FASTKD4, REX1BD, ZNF491, NAA35, CTIF, SLC2A13, TDG, SEPTIN4, PNLIPRP1, ZNF579, RNU12, PRKAG2, PROB1, OGA, DCK,
MIR4724, LOC730101, ABHD13, STIMATE-MUSTN1, CD38, NICN1, ANO3, ITM2B, ATOH7, BCAS3, SNX16, RASGEF1A, RNF11, SCNM1, MYO19, ZBED11, TMEM216, IER2, POLG2, SNX17, TTLL4, ACO2, FMNL2, MINDY3, WHAMM,
BRAT1, FAS, MIR4645, PNPO, OSTF1, ARL6IP1, SOD2, ZNF282, OGFR, PIK3C3, METTL5, ZNF668, AMD1, ZNF692, ZNF461, LYRM7, SDC2, ELOVL3, STOML1, GLB1, TIFA, POLR2H, ZNF271P, RNF8, TNFRSF10B,
STMP1, RFX3, FLJ42393, RPS7, EOGT, DDX27, KDM4A, PRIM1, OXTR, IGSF11, TRIR, BAK1, SCO2, MYOM3, LRRC75A, B2M, SYNGAP1, IFNB1, MIR18A, MIR4740, LRBA, SEC31A, CEP135, ALG1L2, HINT3,
IL12A, EPHA2, DUSP14, VWA5B2, SEMA3A, DICER1, TUBGCP6, LOC283194, TCEA2, MUCL3, GFER, NRGN, COL13A1, ALDH18A1, SLC36A1, NFATC4, TMEM106C, KIAA1549, TM9SF3, ENOSF1, PARP16, ZNF341, C2CD5, MIR1908, EIF4A1,
DHRS13, SF3B2, KMT2E, CDIN1, ARFRP1, SOST, ATAD1, PUDP, LOC100505978, GK5, TMEM35B, RPS27, ADAMTS9-AS2, EPC2, SYT12, MTFR1, NKAIN2, ISLR2, DMXL1, STKLD1, TBCE, ORAI1, NUF2, IRF1, GJD3,
RFXAP, YWHAH-AS1, COPS4, ABHD10, EXOSC10, RNPS1, DDHD2, BPGM, DNMBP, TMEM145, MBD2, DUSP10, B3GAT2, GHR, MYCNOS, SH2B1, ELOF1, TIPARP, AQP3, FOXM1, HSD17B12, TAMM41, MED13, CLDN16, ARPC1A,
HERC2P3, HSBP1L1, MGC16275, BTBD17, MIR548W, FOSL2, BLM, MIR1252, ABHD8, MAK, CRELD2, EOLA2, PIKFYVE, TMEM259, SLC25A39, LRRC40, RSPH1, CASZ1, LRRC52, TM7SF3, IFITM5, SSBP4, AK3, UBR7, UTP23,
ZNF175, HS3ST2, KCNK12, ABCA10, CDRT15P3, BRD4, MGAT4B, CHAF1A, MANF, SCNN1G, ZNF664-RFLNA, ZFPL1, BRK1, ESPN, SDR39U1, SEC61G, CBX3P2, FTX, CCDC97, SRSF4, SOD3, ZHX1, ATF4, KATNB1, LOC642361,
CRMA, ROBO3, CHSY1, RRN3P3, FUCA2, LY6K, CWF19L2, HMGN2, H1-0, PSMD3, ANKRD53, ZNF248, MIR21, PSMA1, FBXO9, PIN1, NEXN, CHST11, RAPGEF1, FAHD2A, ZNF181, KCNAB2, KAT5, HROB, SLC25A25,
PSMB4, GSTZ1, TMEM126B, BASP1-AS1, MRPL30, AIRIM, RAB33B, DUSP28, DUSP12, SLC22A5, CBFB, GSTT2B, CD101, LOC153684, TYK2, UQCC1, BOLA3, PRDM13, SS18L1, AKAP17A, CES3, CARM1, HSDL2, C12orf43, SPATA24,
ZNF589, PLAGL1, ACTR1A, VTRNA1-2, DEFB132, NDST2, RPS13, SERPINE2, BTBD6, MRPL54, KCNK13, VEGFC, UTP25, DIP2B, MIR4322, IFT81, TH, EFEMP2, FASTKD2, COG2, ARL8B, ITFG1, OPA1, PRNT, ZEB2-AS1,
NIPBL, BBS9, CNN3, ANGPTL2, FOXD1, LUZP1, WDR90, COL12A1, LYSMD1, WWP1, TNFRSF14, FBXO17, NIPAL1, ISM1, RDH5, AREL1, PPP3CA-DT, LINC00526, IGBP1, PPFIA1, MICAL3, NEURL1B, LOC284023, HTR7, CALB2,
LINC02716, PRNP, INSR, PRKD1, UQCRB, ELOVL4, EXD1, CTF1, KCNJ5-AS1, N4BP1, PAPOLA, CNOT8, MDM2, ACBD5, DNTTIP1, ZNF44, BARHL1, C11orf71, VGF, ZZEF1, PHETA2, ADGRG2, SNAPC4, SSRP1, ATL2,
PLEKHO2, LMLN, SCRN2, MRPS18C, RARG, SLC25A53, B3GNT2, COL27A1, OXCT2, SNORA70, GPAA1, DNAJC25, TRIO, PPP2R3B, MESP1, PRPS1, HBEGF, GDAP1L1, MRPL45, CRYZ, FPGT, HYCC2, RHPN1-AS1, TRMU, PDCD4,
SLC39A9, FOXD2, LSS, ZDHHC13, SLC39A10, ZC3H10, CD72, NAF1, DUSP7, UBE2D4, CNNM4, ULK4P3, LINC00472, KIAA1671, CCDC163, SH3GLB1, RGS4, C1QL3, AZI2, ZNF346, CHRM1, CALCB, TPTE2P1, MGA, KIF18B,
MIR1184-3, ANKH, CAMK2D, KIFBP, DDX24, HARS1, ZNF384, ALCAM, YAE1, JMJD1C, LRRC37BP1, ANGPTL3, RBM38, HTR7P1, DDX50, COPZ2, CAD, PABPC1, SLC25A51, MBTD1, JPX, KLHL17, PREPL, HPCAL4, PPP1R3C,
EPB41L5, DDX19A, DEF6, SCGB1C1, MRPS17, NBR1, LLGL1, EXOSC5, FAM106C, MIR4801, MRPL4, NR2C2AP, GTF2H5, ATG16L2, ABCB6, CST7, DUSP5, PNMA6A, LRRC71, MORC4, COLGALT1, TMTC2, CEP104, CXorf38, ABITRAM,
LOC100630918, ESRRA, MIR3155B, RNF103-CHMP3, MIF, IRF2BPL, CAVIN2, ZSCAN12, PPIH, NHLRC2, CDK4, DCTD, POLDIP3, HSD11B1L, GPRIN1, TPH2, JAG2, FHOD3, CCDC191, MON1B, DNAAF1, RNF7, TM7SF2, CCDC73, UBE2Z,
SVIP, AP3D1, MAU2, CTNS, PRAC2, CDKN2A, POLM, IFFO2, DEFB4B, PCDHGA3, SAMD12, SMTN, DEF8, MAGIX, CEP85L, ZSCAN25, COX6C, AP4M1, CDC14A, TCTA, PTCH2, RARRES1, FOXO1, DHRS7B, TOMM7,
MAPK9, ITPK1, EPOR, MCM7, CASP8, LINC00160, MEPCE, MUCL1, GADD45G, GGTLC2, HEBP2, USP22, DDX18, WHAMMP3, CLSTN2, KPNA3, PGAM1, GNAT1, FBXO34, RPS21, PXMP2, R3HDM1, PRR16, IDH3B, FGF9,
SUN2, PWP2, TASOR2, NARS2, RBM34, CHMP6, CISD3, CDC37, MYL12A, CUL2, TRNT1, FLRT2, CTNNB1, BEND3, ACBD6, ZNF140, RAB3IP, LAP3, STK38L, MTMR9, C16orf86, SNORA50C, CDKL4, H2AC4, SEC14L1,
LCA5L, BNIP3L, PKN1, PDAP1, CUL3, PSMD9, ABTB3, YBX2, LOC644656, ARMCX4, UTP6, TIMCC, WASHC2A, CT45A1, NUAK2, ATP1B3, CDC25A, LINS1, ARFGEF1, FRS2, MID1IP1, PCTP, MOB3A, ADAM15, LOC100130950,
GARS1, PIBF1, MAGI1, THAP9, EPC1, HUNK, PRKCB, AKAP8L, PCYT2, GALNT12, TRIM14, RPL10A, WDR45, C2CD4A, TAF6, ACSL3, ANKRD20A4P, MADCAM1, SLC2A11, FRMD6-AS1, TAF1B, APRT, CD320, SMIM13, TSEN34,
SKAP2, MGRN1, ABHD11, MYPOP, PTPRM, STOX1, UMODL1-AS1, PCBD2, PROSER3, ZNF543, MAP3K6, LENG9, HRCT1, GOLGB1, BIK, DYNC2I1, NOL3, CERK, SLC35G1, OAF, MIR4784, POPDC1-AS1, RMDN1, MITF, SACK1E,
CTAG1A, POLR1G, SMC1A, PLXND1, SLC12A5, KLF7, SOX11, MIR3656, RIN2, TMC4, AP4B1, KCNE1, PPP3R1, NEGR1, DGAT2, OSBPL2, LOC81691, CSMD3, HNRNPM, TM9SF4, PAXBP1, KLHL9, MIR26A1, NCOA7, ADCY7,
MRPL17, BCR, RMC1, SNHG28, PPP1CA, FTCDNL1, TEDC1, EYA3, DACT1, COL8A2, HSD17B11, BANK1, DAPK2, EEF1D, ASCC2, HSF2, CCDC184, RHOJ, MOB1B, PCNP, NDUFB9, ZGPAT, ZNF845, TNS1, CRYBB2P1,
BBOF1, RPGR, TARS2, MIR138-1, PMS2P3, CFAP69, MTARC2, PHLDA1, KATNA1, BAP1, ZNF317, LYN, RAB10, NBPF11, ZNF268, TAFA2, PBRM1, TXNDC9, BACE2, PRDX4, EFNB1, LOC154761, GMPS, RAB14, BOLA3-DT,
C5orf15, EGR1, KRTAP7-1, COX10, MIR1245B, NAA15, CUTA, WDR27, APTX, TMEM116, LRP11, MIR4760, C8orf44-SGK3, MAML2, SCN5A, LOC648987, ETV1, MUM1, NSUN5P2, CTDSPL2, MIR1260B, SRD5A3, TCP11, ASAP2, FAM66B,
MAN2A2, TAB1, LRCH4, ADAM22, FLJ36000, MBP, POLD2, SNORD50A, ZDHHC5, PLEC, ALDH6A1, SUPT7L, MIR1322, PURG, LUC7L2, HERC2P2, C11orf68, SLC60A1, MALT1, SCARNA20, CIZ1, LINC01600, FAM53C, GUCY1B1, NANOS1,
ITGB8, SOCS2, TUT7, ZNF627, POLR2M, SLC9A2, CCDC47, PTGDS, TEF, GUSB, STX16, LSMEM1, BRD3OS, FNIP2, CD209, MIR1292, UQCRC1, TADA1, LPCAT4, ABHD17C, EMC9, NUP214, TNS4, TFAP2B, ZNF528,
POLR2J, SLC9A5, CCDC66, ETHE1, RPGRIP1L, LOC284933, LRRFIP2, FAM226A, TREML4, KDELR1, PPP2CB, LOC653486, GMFB, METTL13, PTBP1, CDCA8, SPATA6L, TCHP, NDRG3, SNAR-E, SLC4A11, STEAP1, BTC, SLC39A8, LENG8,
PRELID1, PCBP4, LRP10, BHMT, C19orf12, NUP153, ABCB8, MC3R, NDNF, MITD1, ZFYVE28, RAB31, STK3, CALHM6, CDCA4, MIR3917, DICER1-AS1, NBPF3, PLEKHA8, IRF4, GTF2H2, MACF1, RPL23AP53, ALKBH1, ADAMTS5,
ERCC6L2-AS1, LAMTOR1, ACSL1, ARHGAP22, RNF150, ZFPM1, FAM47A, LIX1, CLPB, DNAJC7, DCTN1, PDE4A, GINM1, FAM20A, SFMBT2, TSTD1, ANP32B, DOC2B, TM4SF18, SDHAF3, ZNF511, SLC2A4RG, MARCHF8, ZSCAN10, MIR449B,
PCOTH, PDGFB, ATP6V1B2, ATP6V1D, PIWIL3, AKIRIN2, CACYBP, LDB2, STT3B, FOXRED2, ATP5ME, ACTL10, NLRP1, FAM149A, FOXA2, GOLT1A, DET1, DHRS12, CA2, POLR2A, ELP5, CFLAR, ELMO3, PHF1, MSANTD3,
TM2D1, GPATCH2, LRATD1, INO80C, ANKZF1, PRSS30P, IRS2, VIPAS39, UNK, TMEM131L, KIRREL1, SNRPD1, SOBP, TWF2, USB1, PPIL2, RAP2A, LOC100506207, SLC8B1, TRIM47, RELT, DLL3, CAVIN3, APCDD1, NUGGC,
ZNF319, AHCTF1, ADCY9, TRAPPC6A, ZFHX3, BCAS4, KPTN, ZNF594, PPME1, SDHAF1, CSNK2A2, ZNF585B, ALG9, FAM167A, RCAN2, CCL4L2, ARF5, ARSI, HLA-DPB2, ECHDC2, CDKL3, TLR10, MEF2D, PSMD5, RND2,
MTBP, AANAT, MPZL1, CDKN2D, SSX5, TMEM127, PSG8, PREP, DYRK3, BRSK2, CMAHP, PTEN, NFS1, SLC5A5, B3GALNT2, BRWD3, LDHD, HSD17B14, QPCTL, NES, CIAO3, MIPOL1, CASP9, ZNF286A, LPCAT3,
MAP6D1, SNAR-A10, PCDHGB1, CLEC14A, KCTD11, PRPF40B, STAU2, ZCCHC4, POP5, PAXX, MIR3191, RPL12, CYB5D1, SHLD1, RFFL, SRM, PMS2P1, DIRAS3, SNHG11, ANKRD65, CORIN, APOA1, FAM221A, CA5B, FAM107A,
BTBD18, BEND6, ADAMTS16, SNAR-A4, LOXHD1, ZNF37BP, SLC30A5, PIN4, FPGT-TNNI3K, SPATA31C1, MEIS3, KCNA6, SLC35A1, ARHGAP11B, RSRC1, ADCK1, SRF, NFE2L2, FZD7, CDK11A, SNORD49A, MFF, RTN4R, PABPC4, CCDC110,
COMMD9, SNAR-A11, SP4, MMACHC, P2RY11, POU4F1, TP53TG1, SLC16A1, KNTC1, SMPD4, KIAA1143, PRXL2C, RB1, DEAF1, TAF10, IRGQ, FAM114A2, TACC3, ERAP1, SNRNP27, MYO15B, GPR19, DNAAF9, TNFAIP1, ZBTB17,
ZWINT, TRIB1, SEPTIN6, IARS1, ZNF135, ASF1B, NUDT4B, PRDX6, GDPD1, HNRNPC, LOC100506368, SAT1, ACOT7, DCUN1D4, LOC100507577, RNF6, ABCD1, CENPS-CORT, FAM86EP, NPDC1, RBL2, DKFZP434J0226, PET100, LOC284009, NUP98,
ACOT4, FAM161A, MTTP, MIR1181, FAM241B, PPM1K, EPCIP-AS1, C1orf115, ENTPD4, TCERG1, ARHGAP26, FREM2, ERGIC1, NHP2, TBL3, RHOV, HNRNPD, RB1CC1, DCXR, RALGDS, TMEM69, NFKB2, CARINH, OTUD1, ADAMTS14,
EIF2D, HES1, TRIM62, HOXB5, SCN3A, SLC39A6, SLURP1, LEO1, OARD1, TMBIM6, TEX55, ZNF143, CNOT11, TMEM230, KLF5, RSBN1L, PPP1R15A, CFAP126, ADAP2, ULK4, VKORC1, H2AC18, SEMA5A, ZNF48, GPT2,
MAPKAPK3, SLC4A2, PALM3, LLGL2, NKAP, PLCXD1, TEC, IL17RB, EGR2, DNAJB2, APOLD1, MORN3, TLCD1, PTPRF, LAMC1, USP39, KCNIP2, TMEM198, CREB3L4, CPSF4, NUCB1, NCKIPSD, CCDC148, NDUFV2, TUBG1,
PAK6, FAM174A, EYA1, NEU1, LRRC46, C1QTNF9, SNAPC2, TGFB1, WDR75, NFATC1, CELF6, LINC02870, TIPIN, NSD2, POFUT3, CXADR, B3GNT7, ANAPC15, YOD1, CDK8, IQCH, LAMP1, CYB561D1, SAXO6, GBX2,
RRM1, FAM167B, EIF1, COX5A, PARP6, SPP1, TDRD7, FLJ36777, ZSCAN2, ABCA2, RASGRF2, LOC646938, DDX55, EEF1AKMT3, MESD, SLC7A11, TENT5C, MAPK1, INPPL1, CCT3, DAGLA, IRF6, SNORD116-12, LOC286059, EEF1A2,
SPDYE2B, TBC1D19, SMIM45, TRIM69, PHLDB3, PRR5-ARHGAP8, TINF2, MAP1LC3B, SAP30BP, THRAP3, TMEM165, ERH, ZBTB2, OR7C2, PPFIBP2, CNMD, IRAK1BP1, E2F5, DRG1, PDGFC, ABCE1, CAB39L, PANK3, ADGRL2, AHCY,
GNS, ADRM1, TMEM256, FANCG, ATG12, OSBPL5, RASGEF1C, MACROH2A2, MIR1-1HG, FAM53A, UGDH, SESN1, FUT6, CYRIB, MMUT, TESK1, TERC, LOC339529, TMBIM1, MRPS34, XPC, LIN52, MIR3199-1, PDIA4, HOMEZ,
GPBAR1, TACR1, GPR137C, MKNK1, HNRNPL, MCEE, TUBGCP5, STAT1, PEBP4, PHB2, PSORS1C2, TMEM201, MYL6, CYP1A1, CENPN, EPB41L4A-AS1, ITGA2, RPS6KA4, MYL9, POR, SP110, RBM15B, ATAD5, EMC6, PIK3R2,
MC5R, NPTN, CFAP100, CDC25B, GALNT4, ANKRD37, ALYREF, MIR148B, WIPF2, SETX, LINC00475, MATR3, MIR3649, LY75, TSC2, ADAM28, HOMER1, SUSD2, ADPGK, ZNF18, MARVELD1, ACAT1, ZNF586, STX2, TYW1,
SERHL2, MRPS25, TRAIP, ADSS2, EIF2B1, SNORA13, APOA5, LYRM4, TRAM1, SNX11, ADISSP, MMADHC, KPNA5, MTRES1, ZC3H8, PAFAH2, SATL1, CXCR4, RFTN1, RPL39, PTPN1, VCP, RABGGTA, SNORD15A, MIR181C,
MND1, SYNRG, MPHOSPH10, RGS5, EHD3, MIR141, DHX58, GUCY2EP, INTS14, CHRAC1, OR7E91P, SLC39A3, LOC100505474, SLC33A2, ELP2, VPS36, SNAR-F, TOM1, KLHL24, CCNDBP1, RALGPS1, PDHB, SNORD89, DCAF6, ELMOD2,
POLI, SNRPF, GTPBP3, LHFPL2, TDP2, LOC729609, PPP3CA, PAK4, ANO8, TP53I13, H3P6, IGF2, ZNF132, ITPRID2, FAM43A, SRP9, NLE1, OR2AG1, NDOR1, OGFRL1, FERMT3, SRBD1, CENPU, NBN, BORA,
WFDC2, KLF16, VPS25, NLRP8, RBIS, TOMM22, MDC1, PWWP2B, GAS1, NPRL3, HBP1, EPHA1, XAB2, ADGRB2, MIR4442, MIR4515, ZNF212, TCN2, ANAPC11, ANGEL2, PAGR1, ADAT3, HES4, CPNE8, PPP1R35,
C15orf61, MRPL1, MAP3K14, GEMIN4, TCF7L1, KLF4, C1orf122, ARPP19, BOLA2B, DOCK10, DAAM1, TSPAN6, NALF1, PPIP5K1, RNF44, ZNF821, SMARCA1, TLE5, CERCAM, MFN2, CFAP90, COMMD2, RLN2, PGBD2, LOC645513,
FUZ, SMAGP, QRFP, MIDN, PRMT1, UBASH3B, INMT, MRM1, KIAA0513, CDK11B, ZNF620, DDOST, SULT1A4, GLYCAM1, SMAP2, PDE11A, SNAR-A1, NDUFA5, CPB2, SOAT1, NAGS, TUBB4B, SPAG16, PCDHA7, LOC100506804,
CPOX, FAM131C, OSTM1, CYB5R1, RPS17, RSL1D1, PDSS2, PLD3, ATP6AP1, CAPZA2, TAOK3, SLC38A10, KIAA1191, PRB2, CCDC175, SMNDC1, AP1G2, NRARP, FAIM, MS4A6E, SPATA2L, TAF12, NCMAP, MIR638, NME2,
SQSTM1, DTX2, CAMKMT, LOC100289230, PHKB, ZW10, PCM1, LOC100288748, NME1-NME2, TMEM250, MCM8, MIR124-3, HSD3B7, SCARNA17, SPAG7, CYB5D2, XPO5, WDR41, RASAL2, CADPS2, VTI1A, PTPN11, PPARD, HDLBP, SHPK,
SAMD15, IGSF22, OPA3, ZNF503, ELOVL7, TRNAU1AP, LRRC1, FBXO25, BRD7, HNRNPH3, MORF4L2, CNIH1, SNRPB2, ITM2C, MIR4323, MMS19, ZBTB11, SOD1, ADAM12, SLC25A37, TTC21B, UBXN8, LMO4, TRIM8, RPF1,
MEST, OCIAD2, RNMT, LRRC58, GLRX5, CEP63, MIR320A, FAM20B, ZFYVE21, TENM4, MIMS1, USP4, LYSET, FRRS1, CPT2, SH2D2A, SLC18A1, CRACDL, RO60, TSHR, SLX1B-SULT1A4, CSTPP1, LOC100129361, ZFYVE27, SNAPC3,
HELQ, FBXW9, SMARCD1, LAMTOR2, VCPIP1, ZNF75A, ATG7, EPOP, SIRPA, PAF1, C3orf36, SLC13A2, MIR512-1, CPNE2, TANC1, CHST2, METTL8, MFAP3, EXT1, SHLD2P3, ICAM1, DIS3L2, OSBPL3, C6orf120, PASK,
PRSS22, TTC23, CEP57L1, AGAP11, PXDNL, PHAF1, GPR150, TMEM260, RRBP1, TPI1P3, TRIM49, C1orf174, YTHDC2, MRPS26, C17orf67, MRGPRF, GLIPR2, PCDHB9, NDUFA3, ZZZ3, RANBP10, MAGOHB, IMPDH2, ARAF, SLC39A13,
NUDCD2, SAMD8, CCL27, RELCH, MRPL40, LOC284080, RCOR1, ADORA1, CCDC59, RRP9, RSPH6A, FIS1, SPATS2L, TOX4, SSBP3, TOMM40L, INTS15, SNAI1, LPIN3, KIAA1586, SLC35C1, PPP1R13L, SEMA3F, CPSF6, RGS20,
KHDC4, SIGLECL1, GPKOW, SLC26A5, SPMIP4, HMGA1, PCSK4, PKDREJ, SLC25A32, RAI1, G6PC3, SGTA, RFXANK, SYT11, ELAPOR2, STX8, PRR7, TOMM40, MRPS30, DLEC1, CMTR2, TMCO6, CABCOCO1, GSR, KRT16,
PPA2, MCOLN1, PMPCB, PEX19, MIR615, MIRLET7B, LINC00466, VPS37D, RNU4ATAC, RTF2, ZNF45, DNAJC6, SNHG7, GTF2E2, RFC2, PTMA, SFT2D3, SDHAF2, CXorf58, HDAC4, KIAA0319L, MIR3199-2, HDGFL2, NUDT18, ZSCAN21,
ZNF596, PYGO2, ROPN1, TMEM200B, PDCD1, ESRRB, RHOF, GRM8, ACSM1, HAS2, ARMC1, SDF4, GTF2H2C, EIF3J, NTHL1, DYNLT2, MIR126, BAZ2A, STPG2, DNAJA4, PIAS2, KCNK15, PPIB, UCK1, PRSS35,
GCG, GNPDA2, NSMAF, PRKAR1A, PDLIM7, ELL2, DPH6, STPG1, RHBDD2, DARS2, CSTF3, MIR130A, ALDH5A1, MFSD2A, MAGI3, MIR3684, FKBP4, CA11, DNAJB11, MIR4657, BOLL, TMEM50B, FXYD7, NAA38, CLU,
CACNA1G, TRRAP, NTPCR, CATSPERD, MAP2K7, ATP8B3, STK10, MYL12B, AIPL1, SNORD42B, SLC38A1, CDIPT, TRAPPC4, TVP23B, EVI5L, SFTPA1, NRSN2, KCTD21, DNAJC30, RTTN, GGTA1P, EPG5, MRPL58, CCDC69, INAVA,
ODAD4, PSMB6, PNISR, NFE2L3, RBM27, ZNF564, NEIL2, PRMT3, BRMS1, NFKBIA, LOC643387, EIF3K, DUSP23, MFHAS1, EMC7, SNX13, RFC3, SLC30A2, SNX19, THAP3, PARM1, SPAG5, USO1, CAPRIN2, TMEM175,
GORASP2, CXCL3, MESTIT1, PTPN6, ABHD3, SLC32A1, CDPF1, ZCCHC14, PRSS33, C11orf65, POU2AF3, MPLKIP, TMEM115, TYW3, UQCRQ, NME1, TGOLN2, ELP1, ZBTB21, EFCAB11, GALT, ALDH9A1, CKAP5, ITPKB, LMCD1,
GLTPD2, PSTK, DNAJB14, CFAP20DC, FUCA1, ADAMTS1, KANSL2, TMEM243, CIAO2A, ZXDC, EPHX2, EIF4A3, MUC1, ZNF638, FTSJ3, NECAB2, ZNRF1, MT1IP, ABCC5, ELOVL5, POLE4, NFKBIB, FLJ21408, TSLIG3C, ZBTB5,
CDC50A, TSC22D3, CIMIP5, LOC100133920, EXOC8, CBLN2, UQCR11, STRADB, HMCN1, DISP3, PGCKA1, NECTIN1, PLEKHF2, VPS35L, UQCRC2, MARF1, GTF2F1, NSMCE1, AARSD1, CTBS, CENPA, AAMP, H2AC21, CDV3, RPL6,
BRI3, SERTAD1, ZNF7, LRCH1, PLS1, CTDSPL, BCL11B, SLC71A2, GTF2H2B, RASSF8, PSRC1, EXT2, KCNA2, YTHDF1, ADORA2B, PIGF, C8orf58, ANKRD50, SLC4A9, DHX9, MORC2, HNRNPR, NFKBIE, ZNF438, PLEKHG1,
ZNF710, TALDO1, CNTNAP3, TSSK6, IL17RC, PEMT, ARHGAP4, DNAJC1, EEF2, SMIM11, SIM2, TARBP1, BCL2L12, CNPPD1, SLC35F1, NOSIP, MGC72080, MCM3AP-AS1, AGFG1, GPR62, SLC39A4, RBX1, NOTCH1, GPRC5B, FITM2,
MIR3176, FAM184A, EMP2, TTC8, UBE2J1, UBAC1, ABHD1, TMX1, SLC60A2, P3H3, MIR4686, LPAR1, ZNF34, SP2, BRCA2, SNAPC5, RPSA, TNFRSF10A-DT, CEP85, WNK3, STAG2, MYORG, EFHD1, PCDHGA9, VEZT,
TWSG1, PTPRT, ELFN2, UBA7, CTSA, DRG2, PPM1J, IGSF9, MARCHF3, FLNA, NEK8, PDZD9, NOL7, PDZD8, ZDHHC8BP, ZNF846, MARK3, MIR193A, THOC7, KCTD2, MYO1F, IRAK4, ASCL2, MIEN1, SNORA16A,
ATP10D, ZWILCH, KDM7A, EIF4ENIF1, NUDT4, UBE2F, SV2B, SNORD116-13, KRTAP5-5, FER, HYKK, ZNF8, ACBD7, SDHC, KLF9, SOX30, TSPAN3, XRN2, TOM1L2, GCH1, IZUMO4, GON4L, GRK5, SAP18, SNORD104,
LINC01465, CDK9, EPHB3, MIB1, GHDC, MIR2277, AKIRIN1, NANP, RAB18, ARID3A, ACOT13, SEPT5-GP1BB, CIMAP1A, SORL1, CITED1, HCG25, KLC2, PCSK7, PHOSPHO2-KLHL23, REXO1, PMVK, WDHD1, ZNF525, DNMT3A, BET1,
SEC61A2, ATP2A3, CTDP1, RWDD4, MIR17, KIAA1217, DCAF16, AXIN1, PAQR4, E4F1, USH1G, SNAR-G2, SNAP47, SNORD115-7, FLVCR1, TJP1, MED7, SELL, COPG2, AOX1, DDIT4, CSNK1E, LOC155060, FUT4, NME4,
ITGA10, CBR4, MTF1, CHMP4C, EID2B, LARP1B, TRAPPC5, YWHAH, AHI1-DT, PEX26, TEDC2, SLCO3A1, NPR1, METTL25B, SARM1, MELTF-AS1, KANK1, ZNF829, NMNAT2, ZRANB3, GSTK1, TTF2, TTC19, LOC100652770, CAPN7,
BRME1, TSPAN12, SNORD139, ITPR2, HSD17B7, HEBP1, MEAF6, TPGS2, SECISBP2L, ATOX1, MIR4677, ETFDH, NT5DC1, ALKBH6, HNRNPA3P1, ZC3H11A, ULK4P2, ZNF605, SLC35F5, PTTG1, RPL24, NAP1L4, OSGIN1, TKFC, NABP2,
LOC100288846, RPP25L, TXLNA, IQCC, RNF24, CILK1, PARP1, SETD1A, ATP5F1D, DUS2, RNF135, TCIRG1, IKZF3, FDX1, INTS5, LINC00574, ZNF490, LOC100335030, TMEM50A, GPD1L, SRRM4, DHX36, SUGT1P3, NUP205, SCUBE2,
ANKRD19P, VPS35, GLYCTK, LOC401463, PRDM7, AFG3L1P, ARF1, DRD3, AP3S1, ARV1, TNFRSF10A, GPAT2, ANKRD39, PARP3, ADIRF, ZNF649, SSBP1, MATN2, ZNF266, DDB1, PSG2, ANTXR1, UBE2G2, LRRIQ3, UBE2E3,
AREG, ARID1B, GATAD1, TRAPPC2B, NUP58, WASHC2C, ZNF419, SEPTIN7, PIGL, PCDHB13, GRSF1, ZNF483, MOB1A, KLHL30, ZNF629, GIPC3, LANCL3, ZXDB, OSBP2, BACE1, KCNB1, ARL2, PPM1F, ALKBH4, CCNL2,
PGLYRP2, DPH7, SNX33, GEM, HHAT, NTS, STAT3, MARK2, NGFR, TOR2A, OLA1, SRRM1, STRA13, MYCL, SPSB4, PUS1, MED4, FAF1, CDH24, DYNLL1, EXOSC8, SRSF8, POMGNT2, DDAH2, CNOT1,
ALKBH3, DDX5, SARAF, SCAMP1, TMEM102, NOL9, TREML1, GON7, FLI1, PARPBP, EPDR1, SPPL2A, VSTM2L, HCN3, ELK1, BIRC3, MIR200C, MED27, MAP3K11, OPN5, SH3BP2, TMEM161A, CDKN1C, ADPRM, TEX44,
TMEFF1, RAD51D, JAG1, ANKRD36B, MIR3913-2, CFAP210, THOC2, EVC, ACOT1, MINDY1, ABCD4, PRDX3, MIR3692, SPNS2, TRIM37, DNAJC10, SMOC1, SLC6A9, UGP2, CDHR2, LOC100288069, DDX49, LOC729603, XPR1, ADCY4,
LRATD2, DDX46, CTNNBIP1, CCDC63, PSMG2, FOXA1, AEN, ADAMTS15, PXN, MORC2-AS1, ZNF559-ZNF177, CXXC1, GMPPB, ZFC3H1, PNKD, ATP9B, PRICKLE3, SNHG12, ORC4, PHYHIPL, FKBP10, KRTAP4-11, DENR, ANXA2, BGN,
B3GALT6, RAB3A, ERGIC3, NAT8, PITPNM1, ADRB2, MCCC1, DDX20, MAGEL2, CACNA1C, NMT2, TEX2, CD164, PIH1D1, NUDC, COL19A1, SAYSD1, C12orf56, RWDD2B, WDR36, CEP162, MRAS, SUPT5H, ZNF544, SNORA48,
ZNF234, H2BC8, PPP4R3B, CABP1, MFSD8, CHMP5, MIR449C, SNAR-A2, VRK2, FRAT1, CAHM, H4C16, NT5DC3, GRIK4, ABCD2, CENPF, C9orf40, SLC7A7, RNF39, PLPP5, GLRX3, TIPRL, SLC25A5-AS1, BNIP1, MAP2K1,
PIEZO1, FLII, MIR3190, DNM1, TATDN1, DDX17, ROGDI, PDCD6IP, EGLN2, LARS1, TCP11L2, GALM, P3H1, ZNF879, EMC4, GULP1, AQP7, INPP5K, FAHD2B, FHIP2A, EPPIN, MIR3613, MEX3B, ABLIM3, ATR,
HELB, TLN2, CMTM8, FRMD8P1, ARL6IP6, RER1, IQGAP2, TNFAIP3, SMTNL2, PDIA3, MIR601, ATG4C, RASGRP1, STEAP3, SLC28A2, OTOP2, LRIG2, ENTREP3, PCGF1, LOC100505622, TRIP4, RAB43, RAB8A, ALPL, CUEDC2,
JADE2, LOC285626, PCNX4, FAM227B, CGB8, LOC728743, IFNG, NIPA2, XPNPEP3, STIMATE, FAM222B, DLK2, SLC25A29, ZNF548, TTC1, ITGB4, CDC42EP2, LOC100507373, EPS8L1, A2ML1, ERBIN, ANGPT1, PSMC1, SFXN5, KLF1,
LMOD3, MREG, TMEM179B, MIR4439, H4C12, TPTE2P6, NFIL3, STOML2, CCL3L3, GOLM2, H3C7, PCDHB5, EDAR, LRFN2, FBXO6, ZNG1F, LOC440600, MTARC1, SSNA1, NCOA3, DYRK1B, SAC3D1, NOC4L, PAQR3, BCL11A,
RILPL1, LHFPL7, MGAT4A, DENND3, ELF3, PPP1R16B, CFAP251, CPNE7, OCEL1, FAM171A2, PLEKHH3, ZNF148, RUFY2, CARD8-AS1, HSPA14, VBP1, ZNF547, CEMIP, AQP1, LINC00339, C10orf95, TIGD5, LINC01550, LINC00163, WASL,
GUSBP15, E2F6, STIM2, CHCHD10, LRRC8A, ABHD14B, CNPY2, PISD, SERTAD2, ATF7IP, PGRMC2, ANAPC2, AKR1C1, MIR152, SQLE, PIERCE1, SEPTIN2, SFXN4, NXT1, CDKL1, ARHGAP42, IRF3, GMCL1, RPL38, TMEFF2,
NPR2, SLC48A1, PAIP2, COX14, D2HGDH, PDGFRA, KRT17, RRH, NPY1R, CHEK2, TMEM82, QKI, TNFRSF11A, INAFM1, APBB3, LTC4S, APOL2, SNRNP40, ZFX, PRLHR, SYNPO2, C1orf53, LRIF1, ARFIP2, CLNS1A,
HIPK2, GPR35, CYC1, ZNF28, MACROH2A1, MBD1, SIRT2, RAPH1, AKR1B15, ZNF114, LOC100288181, IL27RA, ZNF497, DMAC2, LAIR1, CYP4V2, CEACAM1, RNF185, GUK1, BCL2, ANKRD20A3P, KCNH1, TNFSF4, BORCS8, ROR1,
RP9P, GRIN3B, LMNB2, UBE2W, QTMAN, GLIS2, TASOR, KIF21A, RBM48, ABLIM2, TBX21, LPCAT1, ATXN7L1, UGCG, HLA-L, FGF8, ZC3H12D, TPSG1, NXPH3, LOC344967, IGF1, BCL7C, FCHSD2, POGLUT1, CMPK1,
DYNLT5, MZT1, ATG9A, MOAP1, SLC25A17, NOG, RCVRN, NDUFV3, ZNF709, KRR1, SLIT2, DMRT2, CLCN3, ATP6V0B, ZNF747, RAMP1, ZNF593, MKS1, UBE2I, SNAI2, FAM78B, H6PD, INTS11, JRK, C1orf56,
MAGEB18, VPS13A, CSNK1G2, PHLDA2, PRAF2, LCTL, RHBDD3, PHPT1, ATP6V0A1, AKT2, FBL, GTPBP4, COX20, AGO1, ARMC12, SEC22C, POLR3D, KLHL15, GDPGP1, DRC12, PPFIA3, ANKRD63, ZBTB7A, IRF2BP1, CRLF3,
IL17RA, THAP4, ZNF350, C1orf52, PSMA7, ACTN3, BYSL, SPEF2, PCDHGC3, H4C14, COMTD1, SHOX2, MUTYH, SMAD4, NAPA, TMED7, ATP13A1, LTBP2, CHP1, SH3BGRL3, NAA20, HNRNPLL, MELTF, MAPK13, PRDM6,
GMIP, LRP4, AP3M2, HESX1, TRABD2A, PCNA-AS1, NSMCE3, BMP1, PLK3, SCGB2A1, IFIH1, MIR567, IFNL3, ZHX2, LTBP1, CCP110, ZNF440, LIAS, PAQR8, KIFAP3, RRP1, KDELR2, MIR3678, GMEB1, MRM3,
ISY1, MIR142, RBM19, SLC26A2, PCCB, BAHD1, ZNF778, SUMF2, MIDEAS, MIR4777, USP53, CYP2R1, E2F3, PSMC3IP, PCDHGB5, CDK5RAP3, SGSM3, MIR4687, HSP90AB1, CCDC174, ACVR2A, PHKG1, CHRNA7, LINC02875, RSKR,
ZEB1, RPTOR, KLHDC8B, LARP7, B3GALT4, CUTC, SPAG5-AS1, LOC100128398, THAP8, ALK, RPS26, NKTR, CPZ, PAQR5, CCDC117, CT62, RETREG3, TIMM8B, ZNF169, WDR26, CCDC85A, CENPQ, EMC8, EPHA5, DDX3X,
SLC17A5, AARS2, MIR22, APP, ZNF581, SAE1, ARIH1, MIR762, ATP6V0D1, GBP1P1, HYAL2, PLEKHA3, PPP4R2, H2AC20, NCOA4, SLIRP, GGA1, MPC2, CCDC34, STX16-NPEPL1, SCO1, GIT1, YPEL5, LOC100506746, CCNT1,
CLN5, CDC73, ACP6, UTP3, RBMX, PRND, PRKAA1, EIF1AD, RAB11FIP3, CLK1, SELENOK, NDUFC1, VLDLR, USP43, CERS5, RPL23AP82, IL15RA, NOC2L, MIR3940, NDUFAF4, FBF1, SLC43A2, PRICKLE1, LRRC3C, CROT,
SMPDL3A, SYNGR4, CCL1, TFAP4, P2RY1, MRC2, IQUB, INPP5F, GAPDH, BICRA, RNF144A, ZNF585A, CENPS, SLC12A2, VASP, CEP55, MIR663A, CYTH3, MIR155HG, SLC27A3, ZNHIT2, CCL4L1, LOC100133286, PEX11G, RAB34
